Organism: Danio rerio
Source: FishEnrichr library GO Biological Process GeneRIF Predicted zscore
Set type: genes predicted for the term from their co-expression with genes already linked to it

Genes (112):
- akap12b (A-kinase anchoring protein 12b)
- alcamb (activated leukocyte cell adhesion molecule b)
- apela (apelin receptor early endogenous ligand)
- aplnrb (apelin receptor b)
- arf1 (ARF GTPase 1)
- arf5 (ADP-ribosylation factor 5)
- bmp2b (bone morphogenetic protein 2b)
- bmp7a (bone morphogenetic protein 7a)
- cad (carbamoyl-phosphate synthetase 2, aspartate transcarbamylase, and dihydroorotase)
- ccnd1 (cyclin D1)
- cdkn1ca (cyclin dependent kinase inhibitor 1Ca)
- cdx4 (caudal type homeobox 4)
- cemip2 (cell migration inducing hyaluronidase 2)
- cenpw (centromere protein W)
- cers2b (ceramide synthase 2b)
- crabp2b (cellular retinoic acid binding protein 2, b)
- csad (cysteine sulfinic acid decarboxylase)
- cyp26a1 (cytochrome P450 family 26 subfamily A member 1)
- cyp2aa9 (cytochrome P450, family 2, subfamily AA, polypeptide 9)
- ddx27 (DEAD-box helicase 27)
- ddx39ab (DExD-box helicase 39Ab)
- dhfr (dihydrofolate reductase)
- dkc1 (dyskerin pseudouridine synthase 1)
- dld (deltaD)
- dpy30 (dpy-30 histone methyltransferase complex regulatory subunit)
- dvl2 (dishevelled segment polarity protein 2)
- efnb2b (ephrin B2b)
- ehd1b (EH domain containing 1b)
- eif4ebp3l (eukaryotic translation initiation factor 4E binding protein 3, like)
- elavl1a (ELAV like RNA binding protein 1a)
- etv4 (ETS variant transcription factor 4)
- fbl (fibrillarin rRNA 2'-O-methyltransferase)
- fgf3 (fibroblast growth factor 3)
- fgf8a (fibroblast growth factor 8a)
- fgfr1a (fibroblast growth factor receptor 1a)
- foxc1a (forkhead box C1a)
- frem1b (Fras1 related extracellular matrix 1b)
- fzd7a (frizzled class receptor 7a)
- gar1 (GAR1 ribonucleoprotein)
- gata2a (GATA binding protein 2a)
- gpc4 (glypican 4)
- greb1 (growth regulating estrogen receptor binding 1)
- gsc (goosecoid)
- hdac1 (histone deacetylase 1)
- her1 (hairy-related 1)
- her7 (hairy and enhancer of split related-7)
- her8a (hairy-related 8a)
- hes3 (hes family bHLH transcription factor 3)
- hnf1ba (HNF1 homeobox Ba)
- hoxb1a (homeobox B1a)
- hspb1 (heat shock protein family B (small) member 1)
- id1 (inhibitor of DNA binding 1, HLH protein)
- igf2bp1 (insulin like growth factor 2 mRNA binding protein 1)
- irx7 (iroquois homeobox 7)
- kri1 (KRI1 homolog)
- krt8 (keratin 8)
- lama1 (laminin subunit alpha 1)
- lamb1a (laminin subunit beta 1a)
- lft1 (lefty1)
- meox1 (mesenchyme homeobox 1)
- metap2b (methionyl aminopeptidase 2b)
- msgn1 (mesogenin 1)
- mych (myelocytomatosis oncogene homolog)
- myf5 (myogenic factor 5)
- nkx2.7 (NK2 transcription factor related 7)
- nog1 (noggin 1)
- nolc1 (nucleolar and coiled-body phosphoprotein 1)
- nom1 (nucleolar protein with MIF4G domain 1)
- nop10 (NOP10 ribonucleoprotein homolog (yeast))
- nucleolin (nucleolin multifunctional protein)
- olig4 (oligodendrocyte transcription factor 4)
- otx2a (orthodenticle homeobox 2a)
- pcna (proliferating cell nuclear antigen)
- pes1 (pescadillo ribosomal biogenesis factor 1)
- plod1a (procollagen-lysine, 2-oxoglutarate 5-dioxygenase 1a)
- psenen (presenilin enhancer, gamma-secretase subunit)
- rap1aa (RAP1A, member of RAS oncogene family a)
- rax (retina and anterior neural fold homeobox)
- ripply1 (ripply transcriptional repressor 1)
- ruvbl2 (RuvB-like AAA ATPase 2)
- ryk (receptor like tyrosine kinase)
- sae1 (SUMO1 activating enzyme subunit 1)
- sec31a (SEC31 homolog A, COPII coat complex component)
- selenoh (selenoprotein H)
- sfrp1a (secreted frizzled-related protein 1a)
- slc16a1b (solute carrier family 16 member 1b)
- slc26a6l1 (solute carrier family 26 member 6, like 1)
- slc43a1a (solute carrier family 43 member 1a)
- slc4a2a (solute carrier family 4 member 2a)
- slc5a12 (solute carrier family 5 member 12)
- smarca4a (SWI/SNF related BAF chromatin remodeling complex subunit ATPase 4a)
- smo (smoothened, frizzled class receptor)
- snai1a (snail family zinc finger 1a)
- snu13b (SNU13 homolog, small nuclear ribonucleoprotein b (U4/U6.U5))
- snw1 (SNW domain containing 1)
- sox19a (SRY-box transcription factor 19a)
- sox3 (SRY-box transcription factor 3)
- sp5l (Sp5 transcription factor-like)
- ssrp1a (structure specific recognition protein 1a)
- sulf1 (sulfatase 1)
- szl (sizzled)
- tbx16 (T-box transcription factor 16)
- tp53 (tumor protein p53)
- utp25 (UTP25 small subunit processor component)
- vangl2 (VANGL planar cell polarity protein 2)
- vox (ventral homeobox)
- wls (Wnt ligand secretion mediator)
- wnt3a (wingless-type MMTV integration site family, member 3A)
- wnt5b (wingless-type MMTV integration site family, member 5b)
- yap1 (Yes1 associated transcriptional regulator)
- ybx1 (Y box binding protein 1)
- zbtb16a (zinc finger and BTB domain containing 16a)

Gene set: regulation of signal transduction (GO:0009966)
